KLRC1 (Homo sapiens): relations recorded in curated interaction databases

KLRC1 interacts with ABCB6 (BioGRID) [PMID 33961781]; ACAD10 (BioGRID) [PMID 33961781]; ACSL1 (BioGRID) [PMID 33961781]; ACSL4 (BioGRID) [PMID 33961781]; ADAM11 (BioGRID) [PMID 33961781]; ADAM9 (BioGRID) [PMID 33961781]; ADAMTS2 (BioGRID) [PMID 33961781]; AGPAT1 (BioGRID) [PMID 33961781]; AGPAT5 (BioGRID) [PMID 33961781]; AKT1 (BioGRID) [PMID 34941261]; ALG9 (BioGRID) [PMID 33961781]; AMIGO1 (BioGRID) [PMID 33961781]; AP3M1 (BioGRID) [PMID 33961781]; AP3M2 (BioGRID) [PMID 33961781]; ATP1A3 (BioGRID) [PMID 33961781]; ATP6V0B (IntAct/BioGRID) [PMID 32296183]; ATP6V0C (IntAct/BioGRID) [PMID 32296183]; ATXN10 (BioGRID) [PMID 33961781]; B4GALT1 (BioGRID) [PMID 33961781]; B4GALT7 (BioGRID) [PMID 33961781]; BACE1 (BioGRID) [PMID 33961781]; BACE2 (BioGRID) [PMID 33961781]; BMP10 (IntAct/BioGRID) [PMID 32296183]; BRICD5 (IntAct/BioGRID) [PMID 32296183]; BTN2A2 (BioGRID) [PMID 33961781].
KLRC1 interacts with C1GALT1C1 (BioGRID) [PMID 33961781]; C1QL1 (BioGRID) [PMID 33961781]; C3orf52 (IntAct/BioGRID) [PMID 32296183]; CALR (IntAct) [PMID 32814053]; CANX (BioGRID) [PMID 33961781]; CD151 (IntAct/BioGRID) [PMID 32296183]; CD82 (IntAct/BioGRID) [PMID 32296183]; CDC6 (BioGRID) [PMID 33961781]; CDK20 (BioGRID) [PMID 33961781]; CDK5R1 (IntAct) [PMID 32814053]; CDYL (BioGRID) [PMID 33961781]; CGRRF1 (IntAct/BioGRID) [PMID 32296183]; CHD1L (BioGRID) [PMID 33961781]; CHEK2 (BioGRID) [PMID 33961781]; CHPT1 (BioGRID) [PMID 33961781]; CHST10 (BioGRID) [PMID 33961781]; CLDN11 (IntAct/BioGRID) [PMID 32296183]; CLEC2D (IntAct/BioGRID) [PMID 32296183]; CLEC7A (IntAct/BioGRID) [PMID 32296183]; CLGN (BioGRID) [PMID 33961781]; CLRN2 (IntAct/BioGRID) [PMID 32296183]; CNTNAP3 (BioGRID) [PMID 33961781]; CTXN3 (IntAct/BioGRID) [PMID 32296183]; CXCL14 (BioGRID) [PMID 30204129]; CXCR4 (BioGRID) [PMID 33961781].
KLRC1 interacts with CYB561A3 (IntAct/BioGRID) [PMID 32296183]; DDX19B (BioGRID) [PMID 33961781]; DGCR2 (BioGRID) [PMID 33961781]; DIPK1A (BioGRID) [PMID 33961781]; DLST (IntAct) [PMID 32814053]; DNM2 (BioGRID) [PMID 33961781]; DNM3 (BioGRID) [PMID 33961781]; EIF2B4 (BioGRID) [PMID 33961781]; EMP1 (IntAct/BioGRID) [PMID 32296183]; EMP3 (IntAct/BioGRID) [PMID 32296183]; EPHB4 (BioGRID) [PMID 33961781]; ERMP1 (IntAct/BioGRID) [PMID 32296183]; FAM20B (BioGRID) [PMID 33961781]; FASTKD3 (BioGRID) [PMID 33961781]; FCGRT (BioGRID) [PMID 33961781]; FZD6 (BioGRID) [PMID 33961781]; GALNT11 (BioGRID) [PMID 33961781]; GALNT12 (BioGRID) [PMID 33961781]; GALNT7 (BioGRID) [PMID 33961781]; GAS6 (BioGRID) [PMID 33961781]; GCNT1 (BioGRID) [PMID 33961781]; GJB2 (IntAct/BioGRID) [PMID 32296183]; GJB4 (IntAct/BioGRID) [PMID 32296183]; GJB6 (IntAct/BioGRID) [PMID 32296183]; GLRB (BioGRID) [PMID 33961781].
KLRC1 interacts with GPD1L (BioGRID) [PMID 33961781]; GPR50 (BioGRID) [PMID 33961781]; GPR61 (IntAct/BioGRID) [PMID 32296183]; GRID1 (BioGRID) [PMID 33961781]; HEATR6 (BioGRID) [PMID 33961781]; HLA-B (BioGRID) [PMID 33961781]; HLA-E (IntAct) [PMID 18083576]; HLA-G (IntAct) [PMID 18083576, 32575403]; HYAL2 (BioGRID) [PMID 33961781]; ITGA7 (BioGRID) [PMID 33961781]; ITGB5 (BioGRID) [PMID 33961781]; ITM2B (IntAct) [PMID 32814053]; JAG2 (BioGRID) [PMID 33961781]; KLRC2 (BioGRID) [PMID 33961781]; KLRD1 (IntAct/BioGRID/HPRD) [PMID 8943374, 9034158, 10320637, 18083576, 32575403]; KLRG1 (IntAct/BioGRID) [PMID 32296183]; LARGE1 (BioGRID) [PMID 33961781]; LARGE2 (BioGRID) [PMID 33961781]; LGR4 (BioGRID) [PMID 33961781]; LRFN1 (BioGRID) [PMID 33961781]; LRIG1 (BioGRID) [PMID 33961781]; LRP10 (BioGRID) [PMID 33961781]; LRP12 (BioGRID) [PMID 33961781]; LSMEM2 (IntAct/BioGRID) [PMID 32296183]; MAL (IntAct/BioGRID) [PMID 25416956, 32296183].
KLRC1 interacts with MALL (IntAct/BioGRID) [PMID 32296183]; MAN2A2 (BioGRID) [PMID 33961781]; MDN1 (BioGRID) [PMID 33961781]; METTL15 (BioGRID) [PMID 33961781]; MR1 (BioGRID) [PMID 33961781]; MRC2 (BioGRID) [PMID 33961781]; MS4A13 (IntAct/BioGRID) [PMID 32296183]; NEK7 (IntAct) [PMID 32814053]; NETO2 (BioGRID) [PMID 33961781]; NKG7 (IntAct/BioGRID) [PMID 32296183]; NLGN2 (BioGRID) [PMID 33961781]; OMA1 (BioGRID) [PMID 33961781]; OTULIN (BioGRID) [PMID 33961781]; PAM (BioGRID) [PMID 33961781]; PGAP6 (BioGRID) [PMID 33961781]; PIGG (BioGRID) [PMID 33961781]; PISD (BioGRID) [PMID 33961781]; PLP1 (IntAct/BioGRID) [PMID 32296183]; PLXNA1 (BioGRID) [PMID 33961781]; PLXNA2 (BioGRID) [PMID 33961781]; PLXNA3 (BioGRID) [PMID 33961781]; PLXNB2 (BioGRID) [PMID 33961781]; PMP22 (IntAct/BioGRID) [PMID 25416956, 32296183]; PON2 (BioGRID) [PMID 33961781]; POTEE (BioGRID) [PMID 33961781].
KLRC1 interacts with PTPN11 (HPRD) [PMID 9485206]; PTPN6 (HPRD) [PMID 9485206]; PTPRU (BioGRID) [PMID 33961781]; PXYLP1 (BioGRID) [PMID 33961781]; RAB39A (BioGRID) [PMID 33961781]; RAB39B (BioGRID) [PMID 33961781]; RHOBTB3 (BioGRID) [PMID 33961781]; RNF167 (BioGRID) [PMID 33961781]; SEMA4D (BioGRID) [PMID 33961781]; SEMA4F (BioGRID) [PMID 33961781]; SEMA6A (BioGRID) [PMID 33961781]; SFTPC (IntAct/BioGRID) [PMID 32296183]; SFXN5 (BioGRID) [PMID 33961781]; SLC47A1 (BioGRID) [PMID 33961781]; SLCO4A1 (BioGRID) [PMID 33961781]; SPPL2B (BioGRID) [PMID 33961781]; ST3GAL6 (BioGRID) [PMID 33961781]; STARD3 (BioGRID) [PMID 33961781]; STARD3NL (BioGRID) [PMID 33961781]; SYNGR3 (BioGRID) [PMID 33961781]; TBC1D9B (BioGRID) [PMID 33961781]; TFB2M (BioGRID) [PMID 33961781]; TGFBR3 (BioGRID) [PMID 33961781]; TMEM182 (IntAct/BioGRID) [PMID 32296183]; TMEM262 (IntAct/BioGRID) [PMID 32296183].
KLRC1 interacts with TMEM39B (BioGRID) [PMID 33961781]; TMEM54 (IntAct/BioGRID) [PMID 32296183]; TMPPE (IntAct/BioGRID) [PMID 32296183]; TPST2 (BioGRID) [PMID 33961781]; TSPO2 (IntAct/BioGRID) [PMID 32296183]; TTC19 (BioGRID) [PMID 33961781]; TTI2 (BioGRID) [PMID 33961781]; TUBA1B (BioGRID) [PMID 33961781]; TUBB3 (BioGRID) [PMID 33961781]; TUBB8 (BioGRID) [PMID 33961781]; UNC93B1 (IntAct/BioGRID) [PMID 32296183]; UPK1B (IntAct/BioGRID) [PMID 32296183]; VAMP5 (IntAct/BioGRID) [PMID 32296183]; VEZT (BioGRID) [PMID 33961781]; VMP1 (BioGRID) [PMID 33961781]; VTI1B (IntAct/BioGRID) [PMID 32296183]; WDFY3 (BioGRID) [PMID 33961781]; ZFPL1 (IntAct/BioGRID) [PMID 32296183].
KLRC1 is in a complex with KLRD1 (IntAct) [PMID 14681455, 18448674].